# protein kinase A binding

Organism: Dictyostelium discoideum
Source: Gene Ontology annotations
Aspect: molecular function
Evidence codes: IBA biological aspect of ancestor

Binding to a protein kinase A.

Genes annotated directly (1):
- DDB_G0293188 (hypothetical protein): enables, IBA

Further genes annotated to more specific terms (6):
DDB_G0269450 scrA pkaR pkaC pdeD pdeE

Identifier: GO:0051018
Synonyms: PKA binding
Parent terms: is a protein binding
Child terms with annotated genes: protein kinase A catalytic subunit binding (3); protein kinase A regulatory subunit binding (3)
